collagen-containing extracellular matrix (GO:0062023) (part 1 of 2)
Homo sapiens, miEAA, GO Annotations indirect mature

microRNAs (1747):
hsa-miR-581, hsa-miR-3144-3p, hsa-miR-365b-3p, hsa-miR-4318, hsa-miR-8083, hsa-miR-337-3p, hsa-miR-379-5p, hsa-miR-184, hsa-miR-548w, hsa-miR-6769a-5p, hsa-miR-6089, hsa-miR-1183, hsa-miR-92a-1-5p, hsa-let-7c-3p, hsa-miR-7160-5p, hsa-miR-6752-3p, hsa-miR-4468, hsa-miR-3613-3p, hsa-miR-6879-5p, hsa-miR-3940-3p, hsa-miR-4307, hsa-miR-6885-3p, hsa-miR-3668, hsa-miR-3152-3p, hsa-miR-6819-5p,
hsa-miR-4493, hsa-miR-3943, hsa-miR-652-3p, hsa-miR-5696, hsa-miR-483-3p, hsa-miR-548am-3p, hsa-miR-548au-5p, hsa-miR-124-5p, hsa-miR-6765-3p, hsa-miR-6852-5p, hsa-miR-4520-3p, hsa-miR-5688, hsa-miR-6841-3p, hsa-miR-622, hsa-miR-6773-3p, hsa-miR-143-5p, hsa-miR-597-5p, hsa-miR-708-5p, hsa-miR-1295b-5p, hsa-miR-5196-5p, hsa-miR-3618, hsa-miR-377-5p, hsa-miR-211-3p, hsa-miR-631, hsa-miR-149-5p,
hsa-miR-7856-5p, hsa-miR-6859-5p, hsa-miR-1908-5p, hsa-miR-4633-3p, hsa-miR-6732-3p, hsa-miR-7847-3p, hsa-miR-4695-5p, hsa-miR-4306, hsa-miR-6789-5p, hsa-miR-361-5p, hsa-miR-3196, hsa-miR-6885-5p, hsa-miR-4711-5p, hsa-miR-6876-3p, hsa-miR-4644, hsa-miR-7978, hsa-miR-33a-3p, hsa-miR-6803-5p, hsa-miR-29c-3p, hsa-miR-1324, hsa-miR-924, hsa-miR-7110-3p, hsa-miR-146b-5p, hsa-miR-3689a-3p, hsa-miR-22-5p,
hsa-miR-5585-3p, hsa-miR-548ay-5p, hsa-miR-20a-3p, hsa-miR-324-5p, hsa-miR-6819-3p, hsa-miR-370-5p, hsa-miR-4483, hsa-miR-4314, hsa-miR-362-3p, hsa-miR-5187-3p, hsa-miR-6744-3p, hsa-miR-577, hsa-miR-6069, hsa-miR-4282, hsa-miR-7158-5p, hsa-miR-378j, hsa-miR-1304-3p, hsa-miR-4660, hsa-miR-3671, hsa-miR-6835-3p, hsa-miR-548aq-3p, hsa-miR-548at-5p, hsa-miR-873-5p, hsa-miR-199a-3p, hsa-miR-4433a-5p,
hsa-miR-423-5p, hsa-miR-191-5p, hsa-miR-662, hsa-miR-548s, hsa-miR-548ad-5p, hsa-miR-6763-5p, hsa-miR-6726-5p, hsa-miR-214-3p, hsa-miR-4308, hsa-miR-190a-5p, hsa-miR-875-3p, hsa-miR-548i, hsa-miR-3180, hsa-miR-1286, hsa-miR-378a-3p, hsa-miR-1976, hsa-miR-4488, hsa-miR-2113, hsa-miR-24-3p, hsa-miR-3164, hsa-miR-7843-5p, hsa-miR-323a-5p, hsa-miR-133a-5p, hsa-miR-4744, hsa-miR-1302,
hsa-miR-548t-5p, hsa-miR-7150, hsa-miR-150-5p, hsa-miR-6791-5p, hsa-miR-183-3p, hsa-miR-6835-5p, hsa-miR-1205, hsa-miR-4298, hsa-miR-7108-3p, hsa-miR-3161, hsa-miR-3158-3p, hsa-miR-153-3p, hsa-miR-6852-3p, hsa-miR-4761-5p, hsa-miR-6850-3p, hsa-miR-379-3p, hsa-miR-410-3p, hsa-miR-129-5p, hsa-miR-4761-3p, hsa-miR-3119, hsa-miR-101-3p, hsa-miR-3941, hsa-miR-3922-3p, hsa-miR-4432, hsa-miR-4685-3p,
hsa-miR-126-5p, hsa-miR-3689f, hsa-miR-4701-3p, hsa-miR-586, hsa-miR-4424, hsa-miR-19a-5p, hsa-miR-6756-5p, hsa-miR-3183, hsa-miR-4684-5p, hsa-miR-6741-3p, hsa-miR-17-5p, hsa-miR-1193, hsa-miR-130a-3p, hsa-miR-215-5p, hsa-miR-8082, hsa-miR-6838-5p, hsa-miR-6731-3p, hsa-miR-3175, hsa-miR-548ah-5p, hsa-miR-510-3p, hsa-miR-4436a, hsa-miR-5701, hsa-miR-4688, hsa-miR-3929, hsa-miR-5011-3p,
hsa-miR-208a-5p, hsa-miR-328-3p, hsa-miR-548aa, hsa-miR-3689e, hsa-miR-548a-5p, hsa-miR-4651, hsa-miR-5192, hsa-miR-5683, hsa-miR-5689, hsa-miR-6873-5p, hsa-miR-6512-3p, hsa-miR-4537, hsa-miR-1224-3p, hsa-miR-3675-3p, hsa-miR-4722-3p, hsa-miR-3679-3p, hsa-miR-450b-5p, hsa-miR-941, hsa-miR-7850-5p, hsa-miR-8089, hsa-miR-8066, hsa-miR-26a-5p, hsa-miR-4294, hsa-miR-149-3p, hsa-miR-634,
hsa-miR-4429, hsa-miR-580-5p, hsa-miR-6088, hsa-miR-6722-5p, hsa-miR-6867-5p, hsa-miR-4784, hsa-miR-3934-5p, hsa-miR-520d-3p, hsa-miR-373-5p, hsa-miR-23b-3p, hsa-miR-643, hsa-miR-1289, hsa-miR-4712-3p, hsa-miR-1273h-5p, hsa-miR-30d-5p, hsa-miR-372-3p, hsa-miR-4438, hsa-miR-4760-5p, hsa-miR-371a-5p, hsa-miR-6799-5p, hsa-miR-548ar-3p, hsa-miR-3158-5p, hsa-miR-122b-5p, hsa-miR-151a-5p, hsa-miR-6505-3p,
hsa-miR-6790-3p, hsa-miR-548ag, hsa-miR-942-3p, hsa-miR-331-3p, hsa-miR-6514-5p, hsa-miR-6501-3p, hsa-miR-552-3p, hsa-miR-4741, hsa-miR-6754-5p, hsa-miR-1258, hsa-miR-3155b, hsa-miR-4478, hsa-miR-3919, hsa-miR-4500, hsa-miR-940, hsa-miR-138-5p, hsa-miR-3191-3p, hsa-miR-30c-5p, hsa-miR-410-5p, hsa-miR-4667-3p, hsa-miR-3609, hsa-miR-548y, hsa-miR-449a, hsa-miR-506-5p, hsa-miR-1227-5p,
hsa-miR-4529-5p, hsa-miR-23c, hsa-miR-6805-5p, hsa-miR-519d-5p, hsa-miR-297, hsa-miR-187-5p, hsa-miR-5089-3p, hsa-miR-4427, hsa-miR-4301, hsa-miR-8059, hsa-miR-4778-3p, hsa-miR-106a-5p, hsa-miR-2116-3p, hsa-miR-6844, hsa-miR-3186-3p, hsa-miR-5009-5p, hsa-miR-4750-3p, hsa-miR-4516, hsa-miR-5088-3p, hsa-miR-4666a-3p, hsa-miR-32-5p, hsa-miR-7154-5p, hsa-miR-6746-5p, hsa-miR-4309, hsa-miR-494-3p,
hsa-miR-4289, hsa-miR-3137, hsa-miR-578, hsa-miR-3134, hsa-miR-3665, hsa-miR-3065-5p, hsa-miR-4652-5p, hsa-miR-4646-3p, hsa-miR-6794-5p, hsa-miR-1207-5p, hsa-miR-625-5p, hsa-miR-593-3p, hsa-miR-874-5p, hsa-miR-135b-5p, hsa-miR-6788-5p, hsa-miR-3190-3p, hsa-miR-4485-5p, hsa-miR-5697, hsa-miR-4687-5p, hsa-miR-6836-5p, hsa-miR-4517, hsa-miR-411-5p, hsa-miR-6072, hsa-miR-502-5p, hsa-miR-127-3p,
hsa-miR-2276-5p, hsa-miR-6514-3p, hsa-miR-4693-3p, hsa-miR-1972, hsa-miR-8073, hsa-miR-122-5p, hsa-miR-4632-3p, hsa-miR-330-5p, hsa-miR-98-3p, hsa-miR-5692b, hsa-miR-367-5p, hsa-miR-6856-5p, hsa-miR-4797-3p, hsa-miR-3123, hsa-miR-582-5p, hsa-miR-3064-3p, hsa-miR-4251, hsa-miR-4475, hsa-miR-5583-3p, hsa-miR-512-3p, hsa-miR-7162-5p, hsa-miR-224-3p, hsa-miR-877-5p, hsa-miR-375-3p, hsa-miR-7-1-3p,
hsa-miR-4511, hsa-miR-513b-3p, hsa-miR-524-5p, hsa-miR-548l, hsa-miR-6777-5p, hsa-miR-7151-3p, hsa-miR-376b-3p, hsa-miR-3916, hsa-miR-106b-5p, hsa-miR-6500-3p, hsa-miR-1256, hsa-miR-2682-3p, hsa-miR-5088-5p, hsa-miR-6507-3p, hsa-miR-326, hsa-let-7f-5p, hsa-miR-128-3p, hsa-miR-16-5p, hsa-miR-654-3p, hsa-miR-6787-3p, hsa-miR-4656, hsa-miR-3074-5p, hsa-miR-1260b, hsa-miR-302a-5p, hsa-miR-7114-5p,
hsa-miR-4668-3p, hsa-miR-648, hsa-miR-619-5p, hsa-miR-135b-3p, hsa-miR-6747-5p, hsa-miR-6747-3p, hsa-miR-4753-3p, hsa-miR-3614-5p, hsa-miR-6833-5p, hsa-miR-5681a, hsa-miR-7845-5p, hsa-miR-27a-5p, hsa-miR-5587-5p, hsa-miR-7855-5p, hsa-miR-6075, hsa-miR-675-5p, hsa-miR-6757-5p, hsa-miR-3680-3p, hsa-miR-335-5p, hsa-miR-548ab, hsa-miR-876-3p, hsa-miR-5703, hsa-miR-1247-3p, hsa-miR-6077, hsa-miR-511-5p,
hsa-miR-4504, hsa-miR-432-3p, hsa-miR-3156-3p, hsa-miR-495-5p, hsa-miR-4263, hsa-miR-129-2-3p, hsa-miR-190b-5p, hsa-miR-5692c, hsa-miR-1225-3p, hsa-miR-6824-5p, hsa-miR-31-5p, hsa-miR-3681-3p, hsa-miR-4639-3p, hsa-miR-6504-5p, hsa-miR-4708-5p, hsa-miR-571, hsa-miR-302d-5p, hsa-miR-6851-5p, hsa-miR-339-5p, hsa-miR-4694-3p, hsa-miR-93-3p, hsa-miR-124-3p, hsa-miR-6731-5p, hsa-miR-3176, hsa-miR-4435,
hsa-miR-4252, hsa-miR-605-3p, hsa-miR-6809-3p, hsa-miR-1233-5p, hsa-miR-433-3p, hsa-miR-656-3p, hsa-miR-6500-5p, hsa-miR-6717-5p, hsa-miR-3141, hsa-miR-3691-3p, hsa-miR-6891-5p, hsa-miR-181a-5p, hsa-miR-6807-5p, hsa-miR-574-3p, hsa-miR-548h-5p, hsa-miR-548am-5p, hsa-miR-4694-5p, hsa-miR-920, hsa-miR-4756-5p, hsa-miR-24-1-5p, hsa-miR-6730-5p, hsa-miR-6507-5p, hsa-miR-4456, hsa-miR-188-3p, hsa-miR-103b,
hsa-miR-2115-5p, hsa-miR-6877-3p, hsa-miR-6511b-5p, hsa-miR-1271-5p, hsa-miR-6738-3p, hsa-miR-6781-3p, hsa-miR-6079, hsa-miR-8071, hsa-miR-1244, hsa-miR-615-3p, hsa-miR-328-5p, hsa-miR-1266-5p, hsa-miR-3116, hsa-miR-6845-3p, hsa-miR-3622b-3p, hsa-miR-6780a-5p, hsa-miR-4739, hsa-miR-766-3p, hsa-miR-6767-3p, hsa-miR-4800-5p, hsa-miR-302b-3p, hsa-miR-939-3p, hsa-miR-3978, hsa-miR-10b-5p, hsa-miR-504-3p,
hsa-miR-4762-3p, hsa-miR-520a-5p, hsa-miR-6769b-3p, hsa-miR-6504-3p, hsa-miR-519a-3p, hsa-miR-148a-5p, hsa-miR-2052, hsa-miR-323a-3p, hsa-miR-6754-3p, hsa-miR-409-3p, hsa-miR-143-3p, hsa-miR-6739-3p, hsa-miR-4484, hsa-miR-210-5p, hsa-miR-3193, hsa-miR-31-3p, hsa-miR-9500, hsa-miR-3202, hsa-miR-144-3p, hsa-miR-4524b-3p, hsa-miR-4676-3p, hsa-miR-1197, hsa-miR-6721-5p, hsa-miR-194-5p, hsa-miR-4771,
hsa-miR-4649-3p, hsa-miR-18a-3p, hsa-miR-3918, hsa-miR-3927-5p, hsa-miR-5582-3p, hsa-miR-6083, hsa-miR-513c-3p, hsa-let-7i-3p, hsa-miR-6778-5p, hsa-miR-1260a, hsa-miR-365a-3p, hsa-miR-6776-5p, hsa-miR-181b-5p, hsa-miR-125a-3p, hsa-miR-1179, hsa-miR-6780a-3p, hsa-miR-3185, hsa-miR-3122, hsa-miR-4716-3p, hsa-miR-202-5p, hsa-miR-8070, hsa-miR-6815-3p, hsa-miR-4781-5p, hsa-miR-887-5p, hsa-miR-93-5p,
hsa-miR-378g, hsa-miR-548ao-5p, hsa-miR-214-5p, hsa-miR-4781-3p, hsa-miR-2117, hsa-miR-4258, hsa-miR-6869-5p, hsa-miR-4782-5p, hsa-miR-579-3p, hsa-miR-4452, hsa-miR-1301-3p, hsa-miR-548q, hsa-miR-944, hsa-miR-3150b-3p, hsa-miR-5693, hsa-miR-6789-3p, hsa-miR-1909-5p, hsa-miR-660-3p, hsa-miR-1587, hsa-miR-6804-5p, hsa-miR-302a-3p, hsa-miR-181c-5p, hsa-miR-640, hsa-miR-302e, hsa-miR-222-5p,
hsa-miR-4731-5p, hsa-miR-3173-3p, hsa-miR-663a, hsa-miR-3912-5p, hsa-miR-335-3p, hsa-miR-424-3p, hsa-miR-6847-5p, hsa-miR-154-3p, hsa-miR-4518, hsa-miR-1471, hsa-miR-548p, hsa-miR-497-3p, hsa-miR-5707, hsa-miR-125b-2-3p, hsa-miR-3689a-5p, hsa-miR-3913-5p, hsa-miR-96-5p, hsa-miR-18a-5p, hsa-miR-450b-3p, hsa-miR-7152-3p, hsa-miR-7975, hsa-miR-219b-3p, hsa-miR-4664-5p, hsa-miR-6875-5p, hsa-miR-3686,
hsa-miR-548ae-3p, hsa-miR-199a-5p, hsa-miR-545-3p, hsa-miR-513a-3p, hsa-miR-6846-5p, hsa-miR-6081, hsa-miR-323b-3p, hsa-miR-6888-5p, hsa-miR-5000-3p, hsa-miR-6506-5p, hsa-miR-455-3p, hsa-miR-1257, hsa-miR-610, hsa-miR-3127-3p, hsa-miR-8061, hsa-miR-4433a-3p, hsa-miR-6871-3p, hsa-miR-378d, hsa-miR-3144-5p, hsa-miR-5589-3p, hsa-miR-4273, hsa-miR-506-3p, hsa-miR-590-5p, hsa-miR-4732-5p, hsa-miR-6884-5p,
hsa-miR-3155a, hsa-miR-302c-3p, hsa-miR-4726-3p, hsa-miR-199b-5p, hsa-miR-4266, hsa-miR-19a-3p, hsa-miR-6888-3p, hsa-miR-766-5p, hsa-miR-152-3p, hsa-miR-548ai, hsa-miR-372-5p, hsa-miR-493-3p, hsa-miR-8085, hsa-miR-5003-5p, hsa-miR-1236-3p, hsa-miR-4729, hsa-miR-1827, hsa-miR-637, hsa-miR-5004-3p, hsa-miR-6129, hsa-miR-6501-5p, hsa-miR-5003-3p, hsa-miR-5571-3p, hsa-miR-548u, hsa-miR-5571-5p,
hsa-miR-4659b-5p, hsa-miR-3976, hsa-miR-647, hsa-miR-6865-3p, hsa-miR-516b-3p, hsa-miR-3934-3p, hsa-miR-6854-5p, hsa-miR-452-5p, hsa-miR-4471, hsa-miR-29b-2-5p, hsa-miR-612, hsa-miR-6757-3p, hsa-miR-8053, hsa-miR-4458, hsa-miR-3192-5p, hsa-miR-6735-5p, hsa-miR-4533, hsa-miR-320c, hsa-miR-8055, hsa-miR-3182, hsa-miR-548d-5p, hsa-miR-4752, hsa-miR-320b, hsa-miR-4465, hsa-miR-3678-3p,
hsa-miR-4680-5p, hsa-miR-4678, hsa-miR-4423-5p, hsa-let-7a-5p, hsa-miR-4762-5p, hsa-miR-6748-3p, hsa-miR-551b-5p, hsa-miR-7111-3p, hsa-miR-543, hsa-miR-20b-5p, hsa-miR-223-3p, hsa-miR-6867-3p, hsa-miR-6827-5p, hsa-miR-576-5p, hsa-miR-522-3p, hsa-miR-4677-3p, hsa-miR-4687-3p, hsa-miR-1294, hsa-miR-548c-5p, hsa-miR-302d-3p, hsa-miR-4292, hsa-miR-34c-5p, hsa-miR-216a-5p, hsa-miR-516a-3p, hsa-miR-6830-3p,
hsa-miR-1470, hsa-miR-4736, hsa-miR-4747-3p, hsa-miR-548e-3p, hsa-miR-7703, hsa-miR-384, hsa-miR-141-5p, hsa-miR-195-3p, hsa-miR-4317, hsa-miR-1303, hsa-miR-193b-3p, hsa-miR-617, hsa-miR-6716-5p, hsa-miR-4276, hsa-miR-4524a-3p, hsa-miR-4659b-3p, hsa-miR-4464, hsa-miR-548a-3p, hsa-miR-1915-5p, hsa-miR-23a-5p, hsa-miR-4423-3p, hsa-miR-6863, hsa-miR-5010-5p, hsa-miR-1306-5p, hsa-miR-4708-3p,
hsa-miR-132-3p, hsa-miR-6811-3p, hsa-miR-33b-5p, hsa-miR-186-5p, hsa-miR-6873-3p, hsa-miR-320d, hsa-miR-3661, hsa-miR-4693-5p, hsa-miR-7113-5p, hsa-miR-3922-5p, hsa-miR-429, hsa-miR-4665-5p, hsa-miR-7106-3p, hsa-miR-3662, hsa-miR-6070, hsa-miR-892c-3p, hsa-miR-4659a-5p, hsa-miR-6821-3p, hsa-miR-4442, hsa-miR-6516-3p, hsa-miR-4653-3p, hsa-miR-338-5p, hsa-miR-423-3p, hsa-miR-3135b, hsa-miR-4796-3p,
hsa-miR-99a-5p, hsa-miR-3133, hsa-miR-4650-3p, hsa-miR-422a, hsa-miR-19b-2-5p, hsa-miR-298, hsa-miR-16-2-3p, hsa-miR-6832-5p, hsa-miR-921, hsa-miR-377-3p, hsa-miR-141-3p, hsa-miR-4311, hsa-miR-3615, hsa-miR-5001-5p, hsa-miR-6820-3p, hsa-miR-3927-3p, hsa-miR-6818-5p, hsa-miR-890, hsa-miR-1287-5p, hsa-miR-451b, hsa-miR-221-3p, hsa-miR-615-5p, hsa-miR-4692, hsa-miR-1285-3p, hsa-miR-4313,
hsa-miR-487b-3p, hsa-miR-638, hsa-miR-557, hsa-miR-4751, hsa-miR-1249-5p, hsa-miR-6887-5p, hsa-miR-6878-5p, hsa-miR-330-3p, hsa-miR-1282, hsa-miR-1228-5p, hsa-miR-4278, hsa-miR-103a-2-5p, hsa-miR-548x-3p, hsa-miR-4695-3p, hsa-miR-511-3p, hsa-miR-3659, hsa-miR-4491, hsa-miR-1250-3p, hsa-miR-7110-5p, hsa-miR-424-5p, hsa-miR-342-5p, hsa-miR-4460, hsa-miR-7153-5p, hsa-miR-4742-3p, hsa-miR-4675,
hsa-miR-203b-3p, hsa-miR-138-1-3p, hsa-miR-520a-3p, hsa-miR-1180-3p, hsa-miR-4470, hsa-miR-6779-5p, hsa-miR-204-3p, hsa-miR-6822-3p, hsa-miR-544a, hsa-miR-8081, hsa-miR-3914, hsa-miR-302b-5p, hsa-miR-6124, hsa-miR-302f, hsa-miR-3689b-3p, hsa-miR-569, hsa-let-7b-5p, hsa-miR-365b-5p, hsa-miR-1307-3p, hsa-let-7g-5p, hsa-miR-383-3p, hsa-miR-3663-3p, hsa-miR-505-5p, hsa-miR-451a, hsa-miR-3184-5p,
hsa-miR-325, hsa-miR-6798-5p, hsa-miR-140-3p, hsa-miR-922, hsa-miR-6893-5p, hsa-miR-2115-3p, hsa-miR-607, hsa-miR-4723-5p, hsa-miR-4632-5p, hsa-miR-2681-3p, hsa-miR-130a-5p, hsa-miR-4776-3p, hsa-miR-744-3p, hsa-miR-1913, hsa-miR-30b-5p, hsa-miR-6749-5p, hsa-miR-651-3p, hsa-miR-6892-3p, hsa-miR-5090, hsa-miR-758-3p, hsa-miR-3148, hsa-miR-4507, hsa-miR-760, hsa-miR-1305, hsa-miR-595,
hsa-miR-26b-5p, hsa-miR-559, hsa-miR-3944-5p, hsa-miR-19b-3p, hsa-miR-4522, hsa-miR-299-5p, hsa-miR-3187-5p, hsa-miR-125a-5p, hsa-miR-4436b-5p, hsa-miR-6859-3p, hsa-miR-6722-3p, hsa-miR-3606-3p, hsa-miR-7155-5p, hsa-miR-200b-3p, hsa-miR-6858-5p, hsa-miR-3942-3p, hsa-miR-676-3p, hsa-miR-203a-3p, hsa-miR-3126-5p, hsa-miR-34b-3p, hsa-miR-299-3p, hsa-miR-1323, hsa-miR-380-3p, hsa-miR-302c-5p, hsa-miR-4635,
hsa-miR-3529-5p, hsa-miR-635, hsa-miR-4650-5p, hsa-miR-509-3-5p, hsa-miR-6762-5p, hsa-miR-1248, hsa-miR-30e-3p, hsa-miR-6837-3p, hsa-miR-378c, hsa-miR-519d-3p, hsa-miR-4674, hsa-miR-222-3p, hsa-miR-25-5p, hsa-miR-3689b-5p, hsa-miR-628-3p, hsa-miR-205-5p, hsa-miR-4770, hsa-miR-5197-3p, hsa-miR-224-5p, hsa-miR-6883-5p, hsa-miR-7112-3p, hsa-miR-937-3p, hsa-miR-1288-5p, hsa-miR-98-5p, hsa-miR-6848-5p,
hsa-miR-448, hsa-miR-4472, hsa-miR-548z, hsa-miR-3622a-3p, hsa-miR-7159-5p, hsa-miR-122-3p, hsa-miR-510-5p, hsa-miR-5196-3p, hsa-miR-6795-5p, hsa-miR-4418, hsa-miR-4680-3p, hsa-miR-4290, hsa-miR-4433b-5p, hsa-miR-4795-3p, hsa-miR-4494, hsa-miR-1283, hsa-miR-570-5p, hsa-miR-6085, hsa-miR-3977, hsa-miR-6818-3p, hsa-miR-3925-3p, hsa-miR-199b-3p, hsa-miR-296-3p, hsa-miR-6128, hsa-miR-519c-3p
